Organism: Sus scrofa
Source: singleCellBase
Tissue: Lung

Markers, PMID 31840053 (1):
KRT5

Markers, PMID 31840053 (1):
KRT5

Cell type: Basal cells, Lung
Papers: Single-cell connectomic analysis of adult mammalian lungs
